# LBD19 (AT2G45410) (part 2 of 3)

Organism: Arabidopsis thaliana
Source: AGRIS AtRegNet

DAP-seq targets, PMID 27203113, continued:
NIMIN-2, CSK, AT3G52620, AT1G28650, ANNAT3, AT1G16000, MAG1, DiT1, AT1G07100, AT1G52140, AT5G14830, MIRO1, XT2, DGR1, AT4G08692, MC9, AT1G51540, CSI1, AT4G27020, AT1G34530, AT2G36571, PERK5, AT4G24790, AT1G07795, AT5G59700,
AT3G28990, AT3G07660, AT5G24390, AT2G43550, RLT2, ABCB11, AT2G37650, AT3G11230, MAP18, AT5G63100, AT1G64185, AT2G38480, EMB2107, BAM1, NAT8, VPS9B, AT4G14000, AT1G12340, AT5G55840, TTL4, AT1G54660, AT5G39090, SDH2-3, HDA18, AT5G44260,
FAP1, AT5G67290, AT4G35080, AT4G12360, RPS5, AT1G77650, AR781, AT5G07670, AT1G69430, AT1G48750, AT5G06810, AT3G24730, IQD31, IQD6, PSAD-1, ERD10, EXPA9, AT5G05480, AT5G25820, OFP14, AT3G09670, AT5G43150, LBD18, AT3G12430, AT5G07950,
AT2G06950, AT1G66345, KAT3, AT3G14320, CYP709B1, AT3G62730, CHR24, RPH1, AT3G29187, AT4G16030, AT3G27250, AT4G24030, AT1G77330, AT2G19000, CYP81D8, LSMT-L, CFM2, ZTL, AT1G04150, RGD3, SPI, TTG2, TPS1, AT1G76800, AT1G54923,
NET3A, CRK3, ABF1, UNE1, AT4G05582, AT5G18800, MAM1, AT1G72855, CSLA02, AT5G56520, FIM1, AT1G06260, TT1, AT5G37170, AT2G13180, AT5G53030, AT3G18145, AT3G30719, AT4G30990, GATA5, AT1G05960, BOR1, AT2G40560, AT4G20820, KT1,
BIG, AT5G56100, CRF1, AT4G15150, p24beta2, CFM3B, CP1, BEH3, LAC3, MAP65-2, AT2G44860, MGT6, AT2G23530, AT5G58900, AT2G24160, AT1G77580, LPP4, Cand1, ABCB9, AT1G32910, AT1G47480, SYP111, ABCA7, AT5G07570, AT5G27690,
AT4G26990, AT1G30430, TBL10, MAN7, AT3G24240, RD21A, AT2G30820, AT3G28980, AT1G33590, AT1G48820, AT4G39230, AGD6, AT5G41860, PUM5, EMB3120, AT1G51310, AT1G11185, AT5G13100, VTC2, AT1G23130, SMU1, BGLU11, AT1G32760, AT3G24120, SFR2,
AT4G20800, AT5G36228, AT4G29390, AT5G35800, AT3G50570, AT1G06930, AT5G64590, AT1G41810, CYCB1;4, AT3G13140, AT2G25870, AT2G13230, AT1G69060, AT4G22470, AT3G47850, SUS1, NAP7, AT2G33680, AT3G43546, LCR67, ASG7, AT2G39750, EMB3006, TTL3, PERK4,
AT3G60110, AT4G03115, ACA7, CYCP3;2, AT4G22120, NDF5, AT1G21300, AT2G18340, HTA7, GolS10, AT4G21730, SRC2, AGK2, AT3G62160, AT1G29830, GAMT2, AT4G30410, MKP1, AT3G05220, AT5G58120, NAC014, AT3G17900, AT1G69160, AT2G40860, NAC067,
AT3G19080, MCM10, AT5G51580, FRO3, AT5G61550, SIGE, NUDT17, AT4G06568, AT2G17110, AT5G36296, AT3G20790, AT1G48230, AT3G61680, AT4G11160, AT5G35740, PDV1, ACT4, APG8A, AT5G50330, AT5G47830, AT1G26330, AT1G22860, AT2G44420, AT3G43670, dNK,
DRB2, AT2G33280, AT4G03450, AT4G24970, AT2G07791, RUP1, AT1G08735, FAP2, PDK1, SAUL1, AT3G03510, BPS1, BGAL14, AT5G37790, LAX3, AT1G66930, AT2G19310, AT4G19390, AT4G32920, UMAMIT4, AT1G65010, AT1G63640, HSP60-3A, AT2G32750, MES5,
AT3G54070, AT3G46840, ACA.l, AT5G65550, AT2G20550, SFH3, MC6, AT1G41870, NPY5, SYNC1, AT1G22570, AT5G18370, AT4G22000, AT4G27870, WRKY9, AT3G53560, AT4G15430, AT2G18680, ASHR2, AT5G41670, MIM, AT2G12462, AT5G33175, AT3G46810, AT4G39170,
AT3G49270, AT3G23950, J8, PAR1, AT3G22275, AGP16, AT3G32032, FLS6, AT3G13500, AT4G30760, AT5G12850, MEK1, AT5G48710, AT3G54450, AT5G16660, AT3G44425, AT5G42610, WRKY15, TRM28, AT1G19210, LSH7, AT4G10540, MSRB7, AT5G52810, RBP45B,
UGT73B3, AT5G02220, AT5G58090, AT1G56210, AT4G36860, HIP1, TET10, AT4G07950, AT4G09462, AT5G23490, AT5G19930, AT2G24400, AT5G57300, NCED3, AT4G32605, AT4G12840, AT1G31690, AT3G43955, AT2G16250, RTFL12, AT4G33890, GLR3.3, AT1G25240, AT5G07685, LPA19,
TAP38, AT2G26135, AT3G17712, DWF5, AT3G01010, ACL, RFC3, AT4G32910, TRM3, AIR9, NINJA, AT5G18040, AT2G28390, AT3G60200, AT5G11090, AT4G28690, ARAD2, TIM23-3, AT1G45100, CPK20, AT1G16515, AT4G16140, SUA, AT1G67570, AT1G72010,
NOGC1, AT2G15420, AT1G30630, AT5G54950, SECE1, DDF1, CAM6, AT2G36110, CRK42, AT5G67020, AT1G20490, AT3G57500, AT1G44740, SK20, AT1G72140, HMT3, AT3G54366, AT2G41040, AT1G18090, AT3G22540, AT1G64572, AT3G27320, AT1G12850, AT5G65205, PPI2,
AT1G69350, TLP4, AT5G62730, AT1G31240, SEC5A, CYP81D5, AT5G22890, MOS11, MORF9, WLIM2a, AT5G03495, AT2G22425, SRF7, AT5G24040, emb1427, AT3G56270, ABCG17, AT4G30840, AT4G36530, AT2G14878, PDIL1-4, NCED2, AT5G45720, AT1G48580, WRKY29,
AT3G09620, PUP19, AT1G43845, AT5G65950, WRKY53, AT2G47870, PUM8, AT4G34412, AT5G08400, GLR2.8, DIR5, OSB1, PPR596, AT1G21060, ERF13, AT3G21040, AT5G43660, AT1G71240, SDP1-LIKE, AT1G09900, AT5G06043, AT1G23530, AT5G56390, Tudor1, AT4G11230,
AT5G05650, DOGT1, PPa4, AT2G04280, MIR405a, AT2G27680, AT5G37360, AT2G28920, ABCG34, AT4G03440, AT1G26220, AT4G28811, AT1G45150, AT3G10430, AT1G33811, AT1G57620, CHX26, AT5G66790, AT5G04680, BAT5, MCM4, POL, AT5G61560, AT5G38550, AT3G26350,
AT1G08760, AT3G54680, AT3G04900, ASHH3, AT1G65270, AT3G31023, AT3G26490, AT3G31420, PMI15, AT1G30700, AT2G03100, NRT1.1, PUM15, AT1G80700, ARO3, BGAL1, AT5G43030, AT1G20657, AT2G14550, ATPI4K ALPHA, AT5G66500, AT1G26730, GLR3.5, AT2G22610, ABCI19,
NDL1, AT2G04480, AT1G15240, CBL, RPL3B, PGSIP4, CPSF73-I, AT5G64500, APG10, AT2G01023, AT5G66770, LAC12, CESA10, AT5G15581, AT5G23760, SHM1, AT1G02020, AT3G24070, AT4G33145, AT1G51350, FACE2, CRF10, AT4G12700, AT1G52905, AT1G21990,
AT2G31990, AT4G11745, AT4G01000, AT1G32250, AT5G41580, AT2G34910, AT5G41310, AT3G29786, AT1G33709, ERD7, AT1G04910, AT5G16200, AT1G33180, AT5G24200, RUG3, AT5G53480, ABO6, PDE149, AT5G37650, PP2-A13, AT2G02960, AT1G20070, EM1, AT5G18210, AT3G57730,
NFU3, AT3G48490, SWI3B, AT1G70420, EDM2, AT1G13990, AT1G68850, GT2, PSY1R, ET2, ABCC3, IAA11, AT3G18050, AT1G72060, SPA2, AT5G04480, AT1G49020, AT2G25480, DEG8, GRV2, AT4G32960, PNT1, AT3G07030, AT1G18660, CARB,
AT1G13130, PSD1, AT3G10930, AT2G39710, AT4G29260, AT4G18596, BET10, AT3G60990, RLM3, CLC-A, AT4G25433, AT5G22210, FLA7, AT2G30560, bZIP7, AT1G43270, OPR1, BSK3, CYP96A2, AT4G27900, AT1G17230, AT1G03150, AT4G27620, RD21B, AT5G26600,
AT5G50740, IQD26, AMY2, CBF1, AT4G27875, AT5G62350, AT1G71695, RECQ4B, PLR1, RBOH F, NF-YC13, ARA12, AT3G07290, GLDH, AT1G06030, AT1G64385, SYP31, GRXS13, AT3G25840, AT5G40810, JMJ18, LYK3, AT3G59370, WAVH2, AT4G27220,
GGPS4, AT3G20350, PPT2, AT5G07900, AT3G49060, HWS, AT2G12760, AT5G07170, AT3G09430, RDR1, ACOS5, ACBP1, AT2G16835, AT1G19200, AT3G05610, SUB, AT2G40450, AT2G34610, AT4G38890, AT5G63010, AT5G37240, ARFB1C, AT3G32050, AT5G57210, HOS15,
TIP3;1, NMT2, AT1G05410, AT5G44565, GSL04, AT3G57490, AT4G18630, UGT71B5, GGH1, STOMAGEN, AT5G14140, AT3G43654, AT5G15060, AT4G09700, AT2G17650, AT2G44830, KP1, EMB3003, AT4G08460, emb2738, AT1G45231, ACT1, DGL, SUS2, CTF2A,
AT5G06278, AT2G38000, AT5G53840, AT3G61810, HA3, AT2G45590, SHD, TAF7, AT1G05020, AT5G28605, PDK, AT1G18160, AT4G08351, STY1, AT5G47660, AT3G55690, AT2G36885, HMGB4, LBD41, HK5, CEP3, CYP79F1, GAUT1, AT2G10290, AT5G53050,
CPSF73-II, AT2G19700, ddf2, AT4G24590, CLV2, GLYI7, sks12, AT3G26470, E2F3, AT1G63590, WRKY66, AT4G22530, AT1G74630, AT2G22280, SBP1, FLA17, PEX13, OPT7, AT2G20590, SIP1A, AT3G21300, ACA8, IMPL1, AT2G23520, HYP1,
AT3G54200, AT1G03200, AT4G21420, AT1G28060, AT3G10510, WRKY14, ATSAC1B, AT4G12650, TLL1, AT4G02660, AT4G02940, AT1G26590, AT3G11350, FOLK, NANA, AT5G55855, AT3G03790, AT4G24600, RPL18AA, HAC1, RBOHD, AT5G57700, AT5G52960, AT2G30362, DAR6,
AT1G54840, LATE, AT1G06925, AT5G58030, AT1G62935, CLPC1, AT3G09310, AT4G33160, AT5G46320, ABCB2, AT4G14390, NPR3, ADF7, AT5G03370, AT1G61150, NRPC1, MSI3, MOD1, AT4G34290, AT3G19240, MC5, PLP3b, AT3G01400, AT3G49668, LUG,
AT3G14172, RD2, AT1G75230, ATMRK1, AT4G31310, AT4G00752, AT3G42660, BSK10, AT3G19055, AT3G13670, ENT4, COB, TRX z, AT5G28180, AT1G09520, AT3G22430, AT5G41710, EFR, MEE31, SADHU1-2, AT3G02610, AT5G52901, UBP23, AT3G10210, AT4G19160,
AT5G20700, pPLAIIIbeta, AT1G36992, AT3G33058, AT1G36360, AT1G06170, AT1G56130, GNA1, PMEPCRF, AT1G77620, AT5G47180, AT1G67580, AT5G14590, AT3G48660, AT3G58760, AT3G57220, AT3G51135, GSL12, SHM3, AT4G11570, AT2G36130, AT1G67930, AT1G14230, SBT3.12, AT1G62870,
AT5G11880, AT4G13100, AT5G16460, AT2G10120, AT5G66530, AT3G03670, AT1G64380, RALFL17, GLB1, DGR2, AT1G04210, AT5G42440, CEL5, PPCK1, AT4G25670, CIPK3, AT1G04500, AT4G03120, scpl23, AT2G01810, AT5G58200, RALFL33, GASA6, emb1579, GPAT6,
CNX1, TH1, AT3G09280, AT3G18190, AT4G10925, AT3G22670, FIB4, PMAT2, AT3G18840, AT1G17160, FRS9, AT5G45990, AT4G38150, AT1G18270, DCL2, AT2G18900, AT2G30150, AT3G05165, AT4G33040, RLP33, AT5G07770, AT1G77060, AT5G09445, AT3G59110, PFL,
AT5G65130, FTSZ2-2, AT1G32172, MTPA2, AT5G56960, AT3G03280, AT3G28880, AT3G14540, AT5G64160, AT3G50290, MPK3, AT1G76740, AT1G33970, IQD25, AT1G10330, AT4G17680, AT4G15020, SHA, BIM1, PAP29, AT2G10530, PERK8, AT2G19290, AT5G05200, BRG2,
AT2G40620, GPAT4, AT3G19020, AT5G46530, AT5G54375, AT2G13690, AT3G20640, NIP4;2, AT5G36100, AT5G58450, SPX2, GDU2, AT3G13980, AT5G15050, AT1G35255, RBL, ZPR1, DFL1, MCM2, AT2G07760, FBS4, AT5G44410, AT2G25510, CS26, MEE40,
SPK1, AT3G50130, AT2G36370, AT5G19390, YUC11, AT1G53630, GATA12, AT3G11890, AT5G38000, AT3G05470, FRS4, PRORP1, AT4G19620, AT3G22530, AT1G25570, AT5G23850, AT3G24850, AT3G07700, PMD1, EMB1674, AT2G47670, AT2G30460, AT4G33230, AT5G65030, NUDT12,
FWA, AT5G65760, AGC2-1, AT4G14240, HAT22, AT5G37340, ECT10, AT1G66720, AT1G27670, AT5G06890, CWINV2, AT4G24480, MGD2, AT3G01430, PLL3, GRF11, AT4G20325, AT3G29580, AT2G05120, IMPA-4, AT5G11730, AT1G74820, ALY1, ICME-LIKE1, AT4G26542,
RPS6, TRZ3, AT1G34300, FTSZ1-1, AT2G17660, TOP1ALPHA, FUS9, AT2G35155, QWRF8, AT4G29700, ZYP1a, AT4G15620, RK1, AT5G63690, EIF4B2, AT2G34310, ASL9, AT1G23340, AT1G67120, AT2G12170, AT3G56540, AT1G48550, OSB3, AT3G52320, TT10,
AT1G21740, ALA3, PAP26, XBCP3, AT1G36060, AT3G15120, AT1G12800, AT5G53045, AT5G51920, BZIP61, EC1.5, CRK18, AT3G32930, AT2G05280, AT2G32790, AT5G11430, AT2G35120, TEM1, AT1G17430, MEE20, CLPB3, AT5G40830, AT1G14755, AT5G52500, AT1G34270,
AT2G24600, RAX2, AT5G37400, AT4G31250, emb1507, AT4G05070, KT2, SCO1, RPL, AT1G14260, MAMI, AT3G25880, CYP93D1, AT4G36790, ROPGEF7, SBTI1.1, AT2G01130, AT1G18170, PCME, AT3G26922, GPX2, MYB55, EXP3, AT2G35795, AT5G51110,
AT5G17610, GR-RBP5, FMO1, AT1G43150, AT4G29735, CYP79C1, RS31a, AT1G15320, PRP4, FAR4, AT1G13610, AT3G07340, ARI1, AT1G59550, TTA1, OVA1, AT4G18660, DEG1, AT3G46240, AT1G12990, AT5G61750, CBL3, UNE11, PEPR1, AT5G49350,
AT3G60972, AT3G02750, AT3G51540, ABCG31, AT5G11980, CSLC5, AT1G17270, AT2G42955, AT1G63190, AT4G04340, AT1G76370, AT5G24735, AT1G01910, AFB2, SUVH2, AT3G30747, XLG2, ftsh10, G18F, AT3G60540, GIL1, AT4G26980, AT1G15740, AT3G23690, AT3G61260,
AT4G00870, AT3G53990, G18E, AT5G06110, AT3G23700, AT1G60890, GL22, AT5G48860, ORG1, GH9A4, AT5G16730, AT1G80620, HTA10, LHCB6, LBD11, AGO9, AT4G35150, AT5G12890, PI4K GAMMA 1, AT2G12461, AT5G08139, MCT1, WAVH1, AT4G16660, RMA1,
PWD, AT3G22750, AT1G62030, EXO70G1, AT3G60920, AT3G19274, AT3G42860, MOP10, AT1G73810, AT2G19270, AT3G48195, OFP12, AT3G59190, AT5G52730, AT1G64890, AT3G05602, AT2G33910, AT4G27610, AT5G35110, AT1G42490, AT2G04100, AT2G45260, CCR1, AT3G44705, ILL6,
AT1G01300, PGIP2, AT2G16750, OXP1, DPD1, BBX17, IREG1, AT3G42052, AT2G16490, NAC025, AT5G23130, IPMI2, RAP74, AT1G53380, ATCHX8, AT5G62840, AT3G43610, AT1G67050, AT5G39030, AT5G10850, AT1G25530, AT3G17450, AT1G43886, LHCB3, PAO5,
KAT1, AT5G45605, AT4G01730, AT3G19035, BUG22, AT2G25520, XTH11, AT2G37840, YSL2, AT4G26055, AT1G10900, AT4G11590, AT1G31000, COBL8, AT4G28800, TPLATE, AT1G30260, AT5G40270, AT5G11940, AT4G19191, AT3G13680, AT3G21295, ZAT7, HIT1, AT3G61550,
AT5G64685, AT5G09876, GAE3, ZIP5, AT2G05980, AT5G62210, GLR1.3, VPS26B, DFB, AT4G35130, AT3G12900, ARIA, AT1G01880, AT3G58520, EMB1586, AT4G16800, AT1G51990, AT2G23540, AT3G22072, AT4G23840, PDLP2, AT2G21300, LHT7, RIN3, OTP86,
AT2G37975, ASA1, RPL4, ULI3, MOS14, AT3G60260, AT5G14260, AT5G61890, SKL2, NAKR2, OXS2, AT5G26912, AT3G47965, AT1G77790, AT3G30580, GLR1.1, AT3G28450, AT1G63660, ATRAD17, AT4G17390, AT4G37705, AT1G63750, AT5G04390, AT1G65780, AT5G43640,
AT2G05320, AT4G19380, AT5G25530, Pnsl5, AT1G23030, PELPK1, TMN6, KCS18, AT3G50150, AT5G52430, AT1G30740, TBL35, WOX11, AT4G23870, NFXL1, AT5G58820, AT1G13470, RCAR3, AT4G05632, AT3G56880, CYP96A13, MIR160c, AT5G18755, AT4G22592, PMAT1,
ABCG30, AT2G41905, AT3G08750, APR3, AT3G10100, AT1G30150, AT2G02170, AT1G62950, AT5G07080, AT1G55690, AT2G01780, ATNTH1, AT1G72790, SCL28, LCR66, AT2G46940, AT3G62060, AT4G11655, CDF2, AT1G80220, AT5G41685, AT5G65400, PERK14, AT1G22680, AT1G71528,
AT2G37690, TLP8, RLP38, AT3G26480, AT3G51325, AT4G35680, AT5G14011, AT4G11175, CNGC3, AT3G14800, AT5G14910, AT2G02880, NUDT9, AT3G59052, AT1G31090, RPD1, AT5G17590, AT1G29715, AT3G19200, AT5G16280, AT4G31020, AT4G19610, AT3G47180, AT1G77290, EXL5,
AT5G03640, AT1G05650, HDA08, AT3G47570, AT1G53370, AT3G51870, CHX6B, AT5G08670, AT1G36070, AT3G29430, AT1G55030, AT5G14995, MYB50, AT5G62760, AT5G39920, AT4G21437, AT5G22310, AT4G15960, AT1G55604, AT2G42290, AT5G44980, AT1G65690, AT5G16590, AT5G12270, RBP47C,
PPC3, NSI, AT5G41320, AT3G02280, AT2G41080, MRL7, ckl5, AT2G22200, AT3G60897, AT1G12000, AT1G32700, AT3G07185, CRK23, EDA31, AT4G04953, UGP3, AT2G25200, AT4G39190, AT5G53680, MAC3A, HAE, AT1G12830, AT5G50230, ARGAH2, AT3G28520,
RGL3, AT3G44410, AT5G66250, AT1G70581, PIN6, SDG25, RHD2, AT1G67860, AT2G27390, KCS10, AT5G07580, AT5G10660, AT2G34620, ESE2, YLMG2, AT1G32763, UXS4, AT1G75000, AT2G04852, AT1G58025, AT1G62305, AT5G55790, AT5G01970, AT1G33230, AT1G72800,
AT1G76240, GLK2, AT1G33420, AT4G13440, AT5G54700, AT2G34000, AT1G11510, AT3G13340, CYP96A1, AT3G55420, CHAT, AT1G63770, AT1G11700, AT3G17920, DIN4, UGT85A5, AT5G38870, AT4G36080, AT1G04360, AT2G31050, SHM2, AIRP2, AOC1, AT3G27290, SPT,
PRP1, AT5G62240, AT1G42700, AT1G05860, GATL5, eIFiso4G1, AT3G01890, AT3G16510, AT1G63230, AT1G50000, AT1G56020, NPSN12, AT3G49490, WRKY67, SHV2, ENT7, AT1G43580, AT5G17280, PUM21, FTSH1, AT1G19480, AT3G17950, ICR1, AT2G04360, AT5G24130,
AT5G54300, HAF2, LEA14, GR1, HBP5, GAMMA-VPE, CHX27, BEH4, AT5G17630, AT3G07210, ALE2, AT5G08060, AT5G45200, AT5G17380, MYB10, AT4G34555, AT3G45440, AT5G58390, AT1G74410, CYP71B7, FKBP15-2, PIN1AT, HPR3, LCR64, AT2G44940,
AT3G25590, AT5G58160, XIE, AT4G11670, COI1, AT3G52960, AT5G28637, AT3G62840, MEE34, FTSH6, AT2G41730, AT3G61920, JAL34, AT1G09060, EXPA8, XTH16, AT5G39230, AT1G71500, AT5G54010, GAUT4, AT4G35610, AT2G35580, AT1G28970, AT1G34030, AT1G28260,
AT5G37070, AT5G62830, AT1G27540, AT5G60470, AT1G24290, AT1G73230, KNAT1, AT5G49780, ACA4, UMAMIT1, AT1G48325, AT3G20680, AT3G27473, FRS7, ZIFL2, AT4G27640, ENODL16, AT1G19690, AT2G43140, ATAF1, PHYLLO, PHT1;7, AT1G68238, STI, AT2G38690,
ATHM3, ERL1, AT3G44830, CYP82G1, AT3G29060, AT4G16970, SD3, AT4G11300, AT1G09195, 5PTASE13, WAT1, AT5G60680, AT5G33806, AT5G67350, AT3G22410, AT5G06590, AT4G24050, TPS4, AT4G24330, PGP10, AT5G15320, AT2G20010, AT3G22970, IAA32, AT5G38990,
TBL36, AT1G18530, AT3G42656, AT1G74750, EMB2766, PAL2, AMP1, AT4G36440, AT5G60730, AT5G01390, LCR12, AT2G25460, PME2, RABC2b, NHL8, AT5G10770, AT4G01110, AT3G10630, GA3OX2, AT1G26950, AT3G11390, AT5G01290, RHD4, AT1G53770, CSLD4,
QWRF4, TOM20-2, AT5G43175, AT3G08030, AT4G08990, ARI8, GDU3, EMB2744, AT1G38140, HSL2, AT1G35333, FANCM, AT3G07540, WRKY35, AT1G78620, AT4G19510, LCBK1, AT1G73050, NDL3, AT2G14245, AT2G44735, CYP77B1, AT1G51120, MET1, AT4G24630,
AT3G15536, AT3G45620, AT3G13510, AT2G04090, SHA1, ATK2, AT3G57810, AT5G28692, AT5G04880, AT5G12450, RAPTOR2, AT2G24320, AT1G02813, RGP5, AT1G68420, AT1G13310, AT5G62370, AOC4, AT2G35945, AT4G08960, AT3G11130, NAC075, AT1G13750, MNS2, SMP1,
GATA9, AT4G15520, ASP4, AT1G54890, FAH1, LAC11, AT5G60750, AT1G16260, AT3G47830, AT4G20200, TRM11, TBL12, AT5G15570, AT5G50040, scpl1, AT5G67510, AT4G14385, MAPKKK21, emb1187, AGY1, AT2G31710, AT3G01472, GER1, AT2G37100, NET2B,
AT1G17310, AT3G25510, AT5G45275, AT5G55530, SETH6, AT3G06310, AT1G24110, JAZ10, AT5G17780, FUC95A, AT2G47895, AT3G28670, SDP6, LpxD2, AGO3, AT1G76230, RKD2, AT3G56930, AT1G35120, AT3G60680, AT1G66480, AT5G13620, PFA-DSP1, AT3G21371, MYA2,
AOX1B, UGT73B1, AT2G19610, CHR1, PEX3-1, AT2G12935, FLA15, AT1G02420, E2F1, AT1G74730, VMA10, AT5G24318, AT5G39020, AT1G70000, AT4G33780, AT5G45120, AT1G56415, AT2G20780, PAPS3, AT3G05430, PSBR, PPR2, AT3G13950, SAC3A, AT2G17960,
AT3G57800, SCC3, AT3G02880, AT4G21910, AT4G17310, AT4G39320, TRM15, CYCH;1, AT1G68390, AT3G19780, MRH6, PSAT, AT4G10130, REV3, AT4G32870, AT5G53700, GLCAK, AT1G03400, XT1, AT5G55893, SUVH3, AT2G39280, SWEETIE, AT3G46960, AT5G50315,
AtNug2, AT4G21620, UGT87A2, AT1G60750, MC7, ATARCA, AT1G74790, PUB8, VAMP723, AT2G36580, AT1G08530, EBS1, AT5G64190, AT3G48950, AT4G20920, HIPP22, AMK2, ERD14, AT4G10810, AT4G13611, AT5G07310, AT3G56810, AT3G08520, AT3G27150, AT4G19910,
XYL4, AT4G09830, AT1G50040, DCP5, MYB33, AT3G45190, AT2G20100, AT1G68580, AT3G02250, AT5G05990, AT4G20390, AT4G06487, EMB2816, AT2G03550, AT3G04230, AT3G29034, SKS6, AT3G44960, AT1G66820, AT2G43795, AT4G32440, AT5G09620, AT3G29070, BZIP60, AT3G02220,
emb1441, AT2G44030, AT1G47330, NdhS, AT5MAT, CYP705A15, NAC085, ABCA9, AT2G07704, AT1G11630, AT3G57620, AT1G63610, AT5G48630, OZF1, AT4G26795, AT5G56940, MORF6, FLK, GMI1, AT1G36732, AT5G14210, RABA1d, AT2G26440, AT5G43690, AT5G45973,
AT5G64820, AT5G47170, EX2, AT5G48340, AT4G37920, AT2G36053, IP5PI, AT2G40130, AT5G67620, AT1G65365, AT5G19170, ARP7, AT5G64220, AT5G22450, MGP3, GPAT7, RBL7, PP2-B11, AT4G32430, PHYB, HDA6, AT2G27340, RBP47B, HUA1, MIR823,
TAFII59, AT1G44080, AT5G23170, CID11, AT3G27321, AT5G06940, AT1G29380, CYP89A9, FAD3, BRXL1, TLP3, TUB1, MYB47, AT5G60010, AT1G70550, STN8, FLA2, AT5G63270, MBD6, AT2G35570, AT5G52540, MIPS1, AT1G33813, ABA1, AT3G08670,
AT5G60820, HSC70-1, AT5G13520, AT2G42320, AT5G27970, NHX5, AT5G16340, AT2G40480, GGT4, DRH1, BCE2, SYCO ARATH, AT2G45870, AT1G02681, DOF4.5, BCCP2, AT4G25290, AT5G46220, AT1G59950, AT1G67610, AT3G43622, EIL1, AT3G61180, AT3G57210, AT1G42530,
CNGC6, AT1G44414, PFK4, AT5G63390, D6PK, AT5G65850, AT5G08695, XID, TIFY8, NACA5, AT5G41450, AT2G38070, AT5G28050, AT1G20060, AT5G59613, AT3G04050, AT5G22530, AT3G15909, AT3G57590, AT2G45135, TIM17-2, ERF10, NTL9, ALE1, AT5G16220,
AT1G52565, KUP11, CRK25, AT5G50020, AT1G26270, AT4G32030, AT4G08333, AT1G05805, AGD7, PSB28, NPC4, AT5G64910, AT4G25150, AT1G15160, EDA30, ALDH5F1, AT5G28500, ARL, AT2G38330, PBP1, WRKY2, ISA1, AT5G17090, TPK4, AT5G13140,
AT3G62510, AT4G34035, AT2G31590, AT4G20040, AT5G38300, AT4G24610, AT5G33285, AT2G19220, GATA6, CLC-E, AT4G19800, AT1G73480, AT4G01700, AT5G17680, WES1, AT2G01755, AT2G37750, AT2G01510, AT4G33355, AT2G47740, AT4G05616, LBD37, MTA, AT5G22050, CYP78A10,
AT3G26747, RTFL2, AT3G26805, AT1G47740, AT1G71450, PLC4, AT1G72130, AT1G53163, AT2G19970, AT4G35987, NCED5, AT5G55180, FUT5, AT4G22560, ROPGEF9, AT2G17580, CCT, AT5G09480, PAKRP1, AT3G24005, AT1G77655, PRPL35, MAP70-2, AT2G43780, RLP13,
AT5G52750, SEC1A, AT5G22170, HAP6, EDA25, NP3, WIP3, AT3G58140, AT3G42810, AT4G28815, AT3G14120, AT2G02970, AT2G40770, AT4G14380, CLE20, AT1G14430, AT1G33770, AT3G52980, AT3G45790, AT1G03040, CLE16, PSK4, AT4G10201, AT1G25390, AT2G42370,
AT1G01180, AT4G34760, AT5G62580, AT4G38380, AT1G20970, ATPMEPCRD, AUD1, AT2G37980, COPT4, AT4G01515, NADP-ME1, AT1G09710, AT3G59200, CJD1, AT2G20835, AT5G52550, CLV1, EXO70E2, AT2G35215, UBP1, AT4G33440, ERF2, CLH2, PATL2, AT3G05060,
AT1G30760, AT5G53592, AT3G47530, AT2G37400, AT3G42900, AT5G60760, AT4G12980, TOE2, AT2G21520, CYP707A1, DMS11, Cand6, AT3G29080, AT4G15720, AT1G69210, TTL1, AT1G63040, AT1G64880, AT5G52415, AT2G24760, AT4G11390, AT1G24140, PERK9, PAP17, FUM1,
AT3G06220, AT4G20320, AT5G06990, AT1G75140, AT1G45229, TIM17-3, AT1G06923, CPR1, RPN10, ATMIN7, AT3G43760, AT3G60850, AT1G59780, RABA6b, AT3G55070, KT5, DCI1, AT1G30780, AT5G22700, PHT2;1, AT2G40270, AT5G11600, OTP84, AT1G08350, THAS1,
RFO1, AT4G29710, AT2G27320, CDS5, ATXRCC1, AT2G36200, AT1G19400, AT4G18725, AT2G47050, AT2G41550, AT1G80930, ERCC1, AT3G12460, AT3G04920, RARE1, AT3G50280, AT3G49880, TBL18, AT1G21090, AT5G15710, GPT2, 4CL5, AT1G07280, AT1G66245, MIR164b,
AT4G37190, GC4, AT4G16444, AT1G64450, AT3G15300, AT1G06070, FLS3, AT1G58090, BGLU27, AT5G11140, CMT2, AT2G20465, AT5G06430, PLDBETA1, FAO3, CYP79B2, CDC48B, AT2G07880, AT3G20015, AT1G47610, AT5G44360, AT4G02317, AT5G58020, AT1G48390, CPK18,
AT2G38152, AT3G29330, LRR XI-23, AT5G22555, AT1G73440, CYP76G1, AT5G01480, PSB29, SCL8, MIOX1, AT4G29690, AT5G19950, GAE5, AT1G20940, AT2G34985, AT4G35160, SQP2, PIRL8, CYP705A19, KCS14, AP4.3A, AT1G59910, NF-YA10, LAC8, BIO1,
AT3G05230, AT5G20840, ABCG7, AT3G26550, AT1G66450, AT3G59570, NIA2, ATBFRUCT1, AT5G12960, AT4G10010, EXPB2, MPPBETA, AT4G15890, AT5G40405, EXO70D1, ACX6, AT5G63120, GTE2, VPS24.2, AT2G14796, AT5G67200, BAC2, TAF8, CM2, CTEXP,
AT4G29030, RD26, AT1G66490, AT5G64430, AT3G53040, AT2G17830, AT3G53365, AT1G14570, SOT17, PELPK2, AT4G39610, WPP3, SAP7, AT1G73740, AT3G06830, UBP7, RAD23D, TOC132, EMB2813, CSLA01, AT1G68552, EER4, HSP17.4, AT2G16630, RIP3,
AT1G23160, AT3G28580, OTP43, AT3G19910, ELO1, CDA1, AT1G10682, BHLH100, C2, AT1G23560, AT1G31790, AT5G26730, AT3G03776, AT1G60110, AT5G55830, AT3G10880, CHX20, AT1G52910, AT5G53440, AT2G40760, RPK2, AT1G30870, AT2G15870, AT5G55720, GSTU20,
AT5G18880, ALDH2C4, AT3G06340, AT4G26130, AT1G14240, MIR867, AT3G47240, FAC1, AT5G20030, AT4G37250, AT5G59740, AT2G44400, AT5G59000, AT4G00300, AT5G40690, AT5G43745, COBL7, AT5G64420, E13L3, AT2G13640, AT2G33855, PEPR2, GCN2, AT2G31220, AT2G16980,
TAAC, AT1G73710, AT2G44581, VP2, ARF19, AT4G17140, AT4G39900, AT2G45620, RABA2D, AT1G79770, AGP41, AT5G39570, PSB27, AT5G61300, AT1G42480, AT1G02650, AT2G19160, AT5G42830, EMB976, AT2G30300, PDE318, AT3G53850, LACS8, CPK15, AT4G27290
